transgene induced cosuppression variant
Caenorhabditis elegans, WormBase phenotype annotations

Animals exhibit variations in the silencing of endogenous genes after introduction of repetitive exogenous cognate DNA compared to control.

Identifier: WBPhenotype:0000744
Parent terms: is a maintenance of gene silencing variant

Genes whose perturbation gives this phenotype (72):
- add-1 (Adducin-related protein 1;Class II aldolase/adducin N-terminal domain-containing protein): (RNAi) WBPaper00025139
- anr-53 (ncRNA): (RNAi) WBPaper00025139
- B0302.5 (uncharacterized protein): (RNAi) WBPaper00025139
- C26F1.3 (uncharacterized protein): (RNAi) WBPaper00025139
- C28A5.1 (Ig-like domain-containing protein): (RNAi) WBPaper00006028; (RNAi) WBPaper00025139
- C28A5.2 (REJ domain-containing protein): (RNAi) WBPaper00006028; (RNAi) WBPaper00025139
- cec-3 (Chromo domain-containing protein cec-3): (RNAi) WBPaper00025139
- cec-6 (Chromo domain-containing protein): (RNAi) WBPaper00025139
- cid-1 (4Fe-4S ferredoxin-type domain-containing protein): (RNAi) WBPaper00025139
- comt-4 (O-methyltransferase): (RNAi) WBPaper00025139
- csr-1 (Piwi domain-containing protein): (RNAi) WBPaper00025139
- egl-13 (HMG box domain-containing protein;Transcription factor egl-13): (RNAi) WBPaper00025139
- ekl-1 (Tudor domain-containing protein): (RNAi) WBPaper00025139
- F14H3.12 (non-specific serine/threonine protein kinase): (RNAi) WBPaper00025139
- F35C8.8 (uncharacterized protein): (RNAi) WBPaper00025139
- F43E2.1 (Poly(A) RNA polymerase mitochondrial-like central palm domain-containing protein): (RNAi) WBPaper00025139
- F55A4.3 (Stress-associated endoplasmic reticulum protein): (RNAi) WBPaper00025139
- gtbp-1 (Ras GTPase-activating protein-binding protein gtbp-1): (RNAi) WBPaper00025139
- gtnt-11 (Glycosyltransferase family 92 protein): (RNAi) WBPaper00025139
- hmg-20 (HMG box domain-containing protein): (RNAi) WBPaper00025139
- hmg-5 (HMG box-containing protein 5): (RNAi) WBPaper00025139
- hpl-2 (Chromobox protein homolog hpl-2): (RNAi) WBPaper00025139
- ima-1 (Importin subunit alpha-1): (RNAi) WBPaper00025139
- ima-3 (Importin subunit alpha-3): (RNAi) WBPaper00025139
- irld-39 (Receptor L-domain domain-containing protein): (RNAi) WBPaper00025139
- jkk-1 (Dual specificity mitogen-activated protein kinase kinase jkk-1): (RNAi) WBPaper00025139
- K04C2.8 (uncharacterized protein): (RNAi) WBPaper00025139
- kbp-1 (KNL (kinetochore null) Binding Protein): (RNAi) WBPaper00025139
- kbp-3 (Kinetochore-binding protein 3): (RNAi) WBPaper00025139
- let-355 (RNA helicase): (RNAi) WBPaper00025139
- lsm-7 (U6 snRNA-associated Sm-like protein LSm7): (RNAi) WBPaper00025139
- math-33 (Ubiquitin carboxyl-terminal hydrolase 7): (RNAi) WBPaper00025139
- mes-4 (Histone-lysine N-methyltransferase mes-4): (RNAi) WBPaper00025139
- met-1 (Histone-lysine N-methyltransferase): (RNAi) WBPaper00025139
- mrg-1 (Mortality factor related protein 1): (RNAi) WBPaper00025139
- mrps-28 (Mitochondrial Ribosomal Protein, Small): (RNAi) WBPaper00025139
- mut-16 (MUTator): (RNAi) WBPaper00006028; (RNAi) WBPaper00025139
- noca-1 (Non-centrosomal microtubule array protein 1): (RNAi) WBPaper00025139
- nrde-4 (ANK_REP_REGION domain-containing protein): (RNAi) WBPaper00025139
- nspb-1 (Nematode Specific Peptide family, group B): (RNAi) WBPaper00025139
- nspb-2 (Nematode Specific Peptide family, group B): (RNAi) WBPaper00025139
- nspb-3 (Nematode Specific Peptide family, group B): (RNAi) WBPaper00025139
- nspb-4 (Nematode Specific Peptide family, group B): (RNAi) WBPaper00025139
- nspb-5 (Nematode Specific Peptide family, group B): (RNAi) WBPaper00025139
- nucl-1 (Nucleolin homolog 1): (RNAi) WBPaper00025139
- pgl-1 (Guanyl-specific ribonuclease pgl-1): (RNAi) WBPaper00025139
- ppw-2 (Piwi domain-containing protein): (RNAi) WBPaper00006028; (RNAi) WBPaper00025139
- qns-1 (Glutamine-dependent NAD(+) synthetase;NAD/GMP synthase domain-containing protein): (RNAi) WBPaper00025139
- R11G1.1 (EGF-like domain-containing protein): (RNAi) WBPaper00025139
- rbm-26 (C3H1-type domain-containing protein;RRM domain-containing protein): (RNAi) WBPaper00025139
- rde-3 (PAP-associated domain-containing protein): (RNAi) WBPaper00025139
- rha-1 (ATP-dependent RNA helicase A;RNA helicase): (RNAi) WBPaper00025139
- rnp-8 (RRM domain-containing protein): (RNAi) WBPaper00025139
- rpap-2 (Putative RNA polymerase II subunit B1 CTD phosphatase rpap-2): (RNAi) WBPaper00025139
- rplp-2.1 (Large ribosomal subunit protein P2): (RNAi) WBPaper00025139
- rrp-8 (Ribosomal RNA-processing protein 8): (RNAi) WBPaper00025139
- sas-4 (Spindle assembly abnormal protein 4): (RNAi) WBPaper00025139
- set-31 (SET domain-containing protein): (RNAi) WBPaper00025139
- smu-2 (Smu-2 suppressor of mec-8 and unc-52 protein): (RNAi) WBPaper00025139
- spe-10 (Palmitoyltransferase spe-10): (RNAi) WBPaper00025139
- srh-75 (Serpentine Receptor, class H): (RNAi) WBPaper00025139
- syf-3 (Pre-mRNA-splicing factor Syf1/CRNKL1-like C-terminal HAT-repeats domain-containing protein): (RNAi) WBPaper00025139
- T19C4.5 (GLOBIN domain-containing protein): (RNAi) WBPaper00025139
- T21C9.6 (Phosphoenolpyruvate synthase): (RNAi) WBPaper00025139
- T22D1.3 (CBS domain-containing protein;Inosine-5'-monophosphate dehydrogenase): (RNAi) WBPaper00025139
- T23B5.3 (C3H1-type domain-containing protein;Coiled-coil domain-containing protein): (RNAi) WBPaper00025139
- vha-7 (V-type proton ATPase 116 kDa subunit a 4): (RNAi) WBPaper00025139
- xrn-2 (5'-3' exoribonuclease 2 homolog): (RNAi) WBPaper00025139
- Y12A6A.1 (TPM domain-containing protein): (RNAi) WBPaper00025139
- Y46C8AM.1 (C-type lectin domain-containing protein): (RNAi) WBPaper00025139
- Y92H12BL.1 (TRAM domain-containing protein;Threonylcarbamoyladenosine tRNA methylthiotransferase): (RNAi) WBPaper00025139
- zfp-2 (Zinc finger protein zfp-2): (RNAi) WBPaper00025139
